microRNA set: succinyl-CoA catabolic process (GO:1901289)
Species: Mus musculus
Database: miEAA, GO Annotations indirect mature

microRNAs (4):
- mmu-miR-297a-5p
- mmu-miR-26a-5p
- mmu-miR-124-3p
- mmu-miR-425-5p
